PMC4791225-oncotarget-06-43182-s004.xlsx-Sheet1-Table S3 ITRs Common To At Least 2 MYCN Overexpression Time-Points MYCN
Homo sapiens, Enrichr library Rummagene transcription factors

Study: PMC4791225
Set type: gene sets mined from supplementary tables of open-access papers
Resource: https://rummagene.com/

Genes (101):
- AHR (aryl hydrocarbon receptor)
- ANK2 (ankyrin 2)
- AR (androgen receptor)
- ATF4 (activating transcription factor 4)
- AZGP1 (alpha-2-glycoprotein 1, zinc-binding)
- BDNF (brain derived neurotrophic factor)
- BGN (biglycan)
- BRD2 (bromodomain containing 2)
- BRD4 (bromodomain containing 4)
- CD38 (CD38 molecule)
- CHD4 (chromodomain helicase DNA binding protein 4)
- CHI3L1 (chitinase 3 like 1)
- CLOCK (clock circadian regulator)
- COMMD1 (copper metabolism domain containing 1)
- CREB1 (cAMP responsive element binding protein 1)
- CREM (cAMP responsive element modulator)
- CTNNB1 (catenin beta 1)
- DCN (decorin)
- DICER1 (dicer 1, ribonuclease III)
- DIO3 (iodothyronine deiodinase 3)
- EGF (epidermal growth factor)
- ELK1 (ETS transcription factor ELK1)
- EN1 (engrailed homeobox 1)
- EN2 (engrailed homeobox 2)
- EPAS1 (endothelial PAS domain protein 1)
- ERBB2 (erb-b2 receptor tyrosine kinase 2)
- ESR1 (estrogen receptor 1)
- EWSR1 (EWS RNA binding protein 1)
- F2 (coagulation factor II, thrombin)
- F2R (coagulation factor II thrombin receptor)
- F2RL3 (F2R like thrombin or trypsin receptor 3)
- FAS (Fas cell surface death receptor)
- FBN1 (fibrillin 1)
- FGF1 (fibroblast growth factor 1)
- FGF19 (fibroblast growth factor 19)
- FOS (Fos proto-oncogene, AP-1 transcription factor subunit)
- FOSB (FosB proto-oncogene, AP-1 transcription factor subunit)
- FOXL2 (forkhead box L2)
- GLI1 (GLI family zinc finger 1)
- H1-1 (H1.1 linker histone, cluster member)
- H1-6 (H1.6 linker histone, cluster member)
- HIF1A (hypoxia inducible factor 1 subunit alpha)
- HIPK2 (homeodomain interacting protein kinase 2)
- HSPA9 (heat shock protein family A (Hsp70) member 9)
- IGF1R (insulin like growth factor 1 receptor)
- IGF2BP1 (insulin like growth factor 2 mRNA binding protein 1)
- IL5 (interleukin 5)
- INHA (inhibin subunit alpha)
- IRS4 (insulin receptor substrate 4)
- ITGB8 (integrin subunit beta 8)
- KLF7 (KLF transcription factor 7)
- LMNB1 (lamin B1)
- LMO3 (LIM domain only 3)
- LRRN1 (leucine rich repeat neuronal 1)
- MAL (mal, T cell differentiation protein (MAL blood group))
- MAP2K1 (mitogen-activated protein kinase kinase 1)
- MAPK8 (mitogen-activated protein kinase 8)
- MECP2 (methyl-CpG binding protein 2)
- MXI1 (MAX interactor 1, dimerization protein)
- NDRG2 (NDRG family member 2)
- NEDD9 (neural precursor cell expressed, developmentally down-regulated 9)
- NGF (nerve growth factor)
- NME1 (NME/NM23 nucleoside diphosphate kinase 1)
- NR0B2 (nuclear receptor subfamily 0 group B member 2)
- NR2E1 (nuclear receptor subfamily 2 group E member 1)
- NTRK1 (neurotrophic receptor tyrosine kinase 1)
- NUPR1 (nuclear protein 1, transcriptional regulator)
- PAX6 (paired box 6)
- PHOX2A (paired like homeobox 2A)
- POU4F1 (POU class 4 homeobox 1)
- PPARGC1B (PPARG coactivator 1 beta)
- PRDM5 (PR/SET domain 5)
- PRKCE (protein kinase C epsilon)
- PROP1 (PROP paired-like homeobox 1)
- PTEN (phosphatase and tensin homolog)
- RAB7A (RAB7A, member RAS oncogene family)
- RARA (retinoic acid receptor alpha)
- RCE1 (Ras converting CAAX endopeptidase 1)
- REST (RE1 silencing transcription factor)
- RXRA (retinoid X receptor alpha)
- SERPIND1 (serpin family D member 1)
- SMAD3 (SMAD family member 3)
- SMAD4 (SMAD family member 4)
- SP1 (Sp1 transcription factor)
- SP3 (Sp3 transcription factor)
- SP6 (Sp6 transcription factor)
- SPDEF (SAM pointed domain containing ETS transcription factor)
- SREBF2 (sterol regulatory element binding transcription factor 2)
- SSRP1 (structure specific recognition protein 1)
- SYVN1 (synoviolin 1)
- TFAP2A (transcription factor AP-2 alpha)
- TGFB1 (transforming growth factor beta 1)
- TGM2 (transglutaminase 2)
- TH (tyrosine hydroxylase)
- TNF (tumor necrosis factor)
- TP53 (tumor protein p53)
- TP63 (tumor protein p63)
- TREM1 (triggering receptor expressed on myeloid cells 1)
- TRIB3 (tribbles pseudokinase 3)
- WNT3A (Wnt family member 3A)
- ZNF217 (zinc finger protein 217)
